Organism: Mus musculus (genes given as human orthologs)
Source: Harmonizome dataset ENCODE Transcription Factor Binding Site Profiles
Set type: transcription factor binding site profile
Association: gene-transcription factor binding site profile associations by binding of transcription factor near transcription start site of gene in cell line
Measurement: transcription factor DNA-binding by ChIP-seq

Genes (2156):
AARSD1, AASDH, AATF, ABCA2, ABCA3, ABCB6, ABCB7, ABCB8, ABCC10, ABCC4, ABCD3, ABCE1, ABCF1, ABHD11, ABHD14A, ABHD14B, ABHD16A, ABHD17C, ABL2, ABRAXAS1, ACAD11, ACAD8, ACAP3, ACAT1, ACBD4,
ACOT2, ACSBG2, ACSF2, ACSL4, ACSL5, ACTMAP, ACTR2, ACTR8, ACVR2B, ACY1, ADAM10, ADAMTS10, ADAMTS17, ADAMTS6, ADAT1, ADAT3, ADCK1, ADCK5, ADGRF3, ADGRG7, ADH5, ADI1, ADISSP, ADK, ADM2,
ADNP, ADPGK, AEN, AFG2A, AFG2B, AFG3L2, AGO2, AGPAT5, AGTR1, AHCYL2, AHSA1, AIFM1, AIMP2, AIRIM, AK2, AK3, AKAP14, AKAP8, AKAP8L, AKR1B1, AKT1, AKT1S1, ALDH9A1, ALDOA, ALG1,
ALG11, ALG13, ALG3, ALG8, ALG9, ALKBH1, AMD1, AMD1P2, AMMECR1, AMMECR1L, AMPD2, ANAPC10, ANAPC13, ANAPC15, ANAPC5, ANAPC7, ANGPTL4, ANGPTL6, ANKLE1, ANKMY2, ANKRA2, ANKRD10, ANKRD12, ANKRD28, ANKRD33,
ANKRD49, ANKS1A, ANP32B, ANXA7, AP1M1, AP1S3, AP2M1, AP3D1, AP3M1, APBA3, APBB1IP, APBB3, APEX1, APEX2, APRT, AQP11, AQP8, ARAF, ARAP3, ARF1, ARF6, ARFRP1, ARGLU1, ARHGAP1, ARHGAP11A,
ARHGAP30, ARHGDIA, ARHGDIG, ARID1B, ARIH2, ARL5C, ARL6IP5, ARL6IP6, ARL8A, ARMC1, ARMC9, ARPC2, ARPC3, ARRB2, ARSG, ARSK, ART4, ARV1, ASB13, ASB15, ASPSCR1, ASTE1, ASXL2, ATAD1, ATAD3A,
ATF1, ATF4, ATF5, ATF6, ATF6B, ATF7, ATG2A, ATG2B, ATG5, ATIC, ATM, ATMIN, ATP11C, ATP5F1A, ATP5MC1, ATP5MC2, ATP5MG, ATP6AP1, ATP6V0A1, ATP6V0C, ATP6V0E1, ATP6V1D, ATP6V1F, ATP6V1G2, ATP7A,
ATP7B, ATP8B3, ATPAF2, ATPSCKMT, ATR, ATRAID, ATRIP, ATRX, ATXN2, ATXN7L2, AUP1, AURKA, AURKAIP1, AURKB, AVPI1, B3GALT4, B3GALT6, B3GNT2, BABAM2, BAG2, BAG5, BAG6, BANF1, BAP1, BAZ1A,
BCAP29, BCAT2, BCKDHA, BCL10, BCL7A, BCL7B, BCS1L, BDP1, BEND3, BET1L, BID, BIRC2, BIRC6, BIVM, BLOC1S3, BLOC1S6, BMS1, BNIP1, BNIP5, BOLA1, BOP1, BORA, BRAT1, BRCA2, BRD10,
BRD2, BRD4, BRD9, BRI3BP, BRIX1, BSDC1, BTBD9, BTF3, BTG3, BTNL10P, BUB1B, BYSL, BZW2, C11orf24, C11orf68, C16orf90, C17orf58, C17orf78, C19orf38, C19orf44, C19orf81, C1QBP, C1RL, C21orf91, C22orf23,
C2CD2L, C2orf42, C2orf76, C5orf15, C6orf136, C6orf47, C6orf89, C7orf25, C8orf82, CA12, CABIN1, CABYR, CACNA1F, CACYBP, CAD, CAGE1, CALM2, CALR3, CAMK1D, CAMK2G, CAND1, CANX, CAPN10, CAPRIN1, CARF,
CARM1, CATSPER2, CATSPERD, CBL, CBS, CBX5, CBY1, CC2D1B, CCDC117, CCDC126, CCDC134, CCDC137, CCDC146, CCDC159, CCDC167, CCDC180, CCDC181, CCDC191, CCDC22, CCDC25, CCDC47, CCDC57, CCDC77, CCDC86, CCDC88C,
CCDC9, CCNB1, CCND2, CCND3, CCNL2, CCT2, CCT3, CCT4, CCT5, CCT6A, CCT6B, CCT7, CCT8, CD151, CD24, CD274, CD320, CD44, CD48, CD55, CD68, CDC123, CDC25A, CDC34, CDC37,
CDC42SE1, CDCA2, CDCA7L, CDCA8, CDCP2, CDH15, CDK11B, CDK16, CDK20, CDK5, CDK5RAP3, CDK6, CDK7, CDK8, CDKL3, CDKL5, CDNF, CDPF1, CDT1, CDV3, CEACAM1, CEBPB, CEBPZ, CECR2, CELA1,
CENPO, CENPP, CENPQ, CENPV, CEP192, CEP295, CEP43, CEP63, CEP89, CERS2, CERT1, CETN3, CFAP119, CFAP57, CFAP68, CFDP1, CFLAR, CHADL, CHAMP1, CHCHD1, CHCHD4, CHCHD5, CHCHD7, CHD1L, CHERP,
CHLSN, CHORDC1, CHRM4, CHST11, CHST12, CHTF8, CHTOP, CIAO2A, CIART, CIB1, CIMAP2, CKS1B, CKS2, CLCN2, CLCN3, CLEC10A, CLHC1, CLINT1, CLK2, CLK4, CLN5, CLNS1A, CLPP, CLPTM1L, CLPX,
CLTC, CLUH, CMC1, CMSS1, CMTR2, CNBP, CNDP2, CNIH4, CNOT4, CNOT6L, CNOT8, CNPY3, CNST, COA4, COA7, COA8, COG5, COG8, COIL, COMMD5, COMT, COMTD1, COP1, COPE, COPRS,
COPS7A, COPS8, COQ8A, COX10, COX16, COX20, COX5A, COX7B, CPOX, CPSF1, CPSF3, CPT1A, CPXM1, CR1L, CRAMP1, CREB1, CREG1, CRLF3, CRLS1, CRYL1, CRYZL1, CSK, CSNK2A1, CSNK2B, CSTF1,
CSTF2, CTBP1, CTBP2, CTDNEP1, CTDSP1, CTPS1, CTSA, CTSC, CTU1, CTU2, CUL7, CUTA, CWC22, CWF19L2, CYB561D2, CYB5B, CYP20A1, CYP21A2, CYP27A1, CYP2U1, CYRIB, D2HGDH, DANCR, DARS1, DAXX,
DAZAP1, DBI, DBP, DBT, DCAF11, DCAF13, DCAF17, DCAF4, DCAF7, DCP2, DCPS, DCTPP1, DCUN1D1, DCUN1D5, DDB1, DDN, DDOST, DDX10, DDX11, DDX18, DDX21, DDX23, DDX24, DDX25, DDX27,
DDX31, DDX39A, DDX39B, DDX3X, DDX3Y, DDX41, DDX42, DDX49, DDX51, DDX54, DDX55, DDX56, DEDD2, DEF6, DEGS1, DELE1, DENND6A, DESI1, DET1, DGAT2, DGUOK, DHODH, DHPS, DHRS11, DHRS13,
DHRS7B, DHX16, DHX29, DHX33, DHX37, DHX57, DHX58, DHX9, DIABLO, DIAPH1, DIMT1, DIP2B, DIS3, DKC1, DKKL1, DLG1, DMAC2, DMAC2L, DMTN, DNAAF2, DNAH1, DNAJA3, DNAJB4, DNAJC1, DNAJC16,
DNAJC2, DNAJC27, DNASE1L1, DNPH1, DNTTIP2, DOCK9, DOHH, DOK2, DOK4, DOP1B, DPAGT1, DPH1, DPH2, DPH3, DPH5, DPH6, DPH7, DPM2, DPP8, DPY19L1, DR1, DRAP1, DRG2, DTD1, DTL,
DTWD1, DTYMK, DUS3L, DUS4L, DUSP1, DUSP12, DYM, E2F1, E2F3, E4F1, EAF1, EARS2, EBNA1BP2, ECD, ECE2, ECI1, ECPAS, ECSIT, EEF1A1, EEF1AKMT3, EEF1B2, EEF1D, EEF1E1, EEF1G, EEF2,
EEIG1, EFCAB11, EFCAB8, EGLN2, EHMT2, EIF1AD, EIF1AX, EIF2A, EIF2AK1, EIF2B1, EIF2B5, EIF2S1, EIF2S2, EIF2S3, EIF3A, EIF3B, EIF3D, EIF3E, EIF3G, EIF3H, EIF3I, EIF3J, EIF3K, EIF4A1, EIF4B,
EIF4E, EIF4E2, EIF4EBP1, EIF4G1, EIF4G2, EIF4H, EIF5A, EIF5B, EIF6, ELAC2, ELMOD3, ELOVL1, ELOVL3, ELOVL5, ELOVL6, ELP1, ELP2, ELP5, ELP6, EMC1, EMC4, EME2, EMG1, EMILIN2, EML2,
ENDOV, ENO1, ENO3, ENOPH1, ENPP5, ENTPD4, ENTPD6, ENY2, EPB41, EPOR, EPRS1, EPS15L1, ERAP1, ERCC6, ERCC8, ERGIC1, ERH, ESF1, ESPL1, ESRRA, ETF1, ETV4, EWSR1, EXOC8, EXOSC1,
EXOSC2, EXOSC5, EXOSC7, EXTL2, EZR, FAAP100, FAAP24, FADS6, FAF1, FAHD1, FAM117A, FAM117B, FAM120C, FAM149B1, FAM151B, FAM174C, FAM185A, FAM216A, FAM220A, FAM227A, FAM228B, FAM32A, FAM3A, FAM53A, FANCE,
FANCF, FARS2, FARSA, FARSB, FASN, FASTKD3, FASTKD5, FBL, FBP2, FBXL12, FBXL18, FBXL19, FBXL3, FBXL5, FBXL6, FBXO11, FBXO3, FBXW2, FCGR1A, FDX2, FDXACB1, FEM1A, FERRY3, FEZ2, FGF19,
FGFBP3, FHIP2A, FKBP11, FKBP4, FKBP5, FLCN, FLT3LG, FMR1, FN3KRP, FNBP4, FNTA, FNTB, FOXK1, FOXK2, FOXN2, FOXO4, FOXP4, FOXRED1, FRAT1, FRAT2, FSAF1, FTSJ1, FTSJ3, FUBP1, FUNDC2,
FYB1, FZD7, G3BP1, G6PC3, GAA, GABPB1, GALK1, GALNT11, GALNT4, GALNT7, GALR3, GAMT, GAR1, GART, GAS5, GATA1, GDAP2, GDF3, GDF9, GDI2, GDPD1, GDPGP1, GEMIN4, GEMIN5, GEMIN6,
GEMIN8, GET3, GFM2, GID4, GIPR, GIT1, GK5, GLB1, GLO1, GLOD5, GLRX5, GLS, GMEB1, GMFB, GMIP, GMPPB, GMPR2, GNA13, GNB1L, GNL1, GNL2, GNL3, GNL3L, GNPAT, GNS,
GOLGA2, GOLGA5, GOLIM4, GOT1, GPALPP1, GPAM, GPANK1, GPATCH2L, GPATCH4, GPBP1L1, GPHN, GPN3, GPR180, GPS2, GPT2, GRHL1, GRK6, GRPEL2, GRWD1, GSKIP, GSPT1, GSTCD, GSTO1, GSTT2, GSTT4,
GTF2F1, GTF2F2, GTF2H1, GTF2H2, GTF2H3, GTF2H4, GTF2IRD2, GTF3C4, GTPBP2, GTPBP3, GTPBP4, GTPBP6, GUCD1, GUK1, GUSB, GYPC, GYS1, HACD3, HAGH, HAPLN3, HAPSTR1, HARS1, HARS2, HCFC1, HCFC1R1,
HDAC10, HDAC8, HDGF, HDLBP, HEATR1, HEATR3, HEMK2, HEXA, HEXD, HGH1, HIC2, HIGD2A, HILPDA, HINT1, HIRA, HIRIP3, HK2, HLA-DMA, HLA-E, HLA-G, HM13, HMG20A, HMG20B, HMGA1, HMGB1,
HMGN5, HMGXB3, HMMR, HNRNPA1, HNRNPC, HNRNPDL, HNRNPH1, HNRNPH3, HNRNPL, HNRNPLL, HNRNPM, HNRNPR, HNRNPUL2, HOGA1, HORMAD2, HPS5, HSD17B10, HSD17B12, HSD17B8, HSF1, HSP90AA1, HSP90AB1, HSPA14, HSPA8, HSPA9,
HSPB9, HSPBAP1, HSPBP1, HSPD1, HSPE1, HSPG2, HSPH1, HTATSF1, HTRA2, HUWE1, HYLS1, HYOU1, HYPK, IARS1, IARS2, IBTK, ICAM2, ICAM4, ICAM5, IDH3G, IFI35, IFITM2, IFRD1, IFRD2, IFT140,
IFT20, IFT38, IGBP1, IGFBP4, IGHMBP2, IKBKG, IL40, IL4I1, ILF3, ILRUN, IMP3, IMP4, IMPACT, IMPDH1, IMPDH2, ING5, INKA1, INO80, INO80E, INTS12, INTS15, INTS2, INTS4, INTS7, IPO13,
IPO4, IPO7, IPPK, IRAG2, IRAK1BP1, IRAK4, IRF9, ISCA1, ISG20L2, ISY1, ITFG2, ITGA4, ITGB1BP1, ITGB2, ITPR3, ITSN1, JADE1, JADE2, JAGN1, JMJD6, JMJD8, JOSD1, JPT2, JPX, JTB,
KANSL2, KARS1, KAT14, KAT2A, KCMF1, KCNQ1OT1, KCTD13, KCTD20, KCTD6, KCTD9, KDM3A, KDM4B, KDM5A, KDM5C, KDM5D, KDM6A, KDM8, KHDC4, KHDRBS1, KIAA0586, KICS2, KIF11, KIF20B, KIF3B, KIFC1,
KLC4, KLF16, KLF7, KLHDC4, KLHL15, KLHL17, KLHL22, KLHL42, KPNA1, KPNA3, KPNB1, KREMEN2, KRI1, KRR1, KRTCAP2, KTI12, KXD1, KYAT1, L2HGDH, L3MBTL2, LACTB2, LAMP2, LAMTOR1, LAMTOR2, LAMTOR4,
LAP3, LAPTM4A, LARP1, LARS1, LAS1L, LCORL, LDAH, LDHA, LEMD2, LGALS9, LIAS, LIG3, LIPT1, LLGL1, LLPH, LMAN2, LMF1, LMNA, LMNB1, LMOD3, LNX2, LOC102288414, LONP1, LPIN2, LRCH3,
LRP8, LRPPRC, LRRC10B, LRRC24, LRRC40, LRRC45, LRRC59, LRRC73, LRRC8A, LRTOMT, LSG1, LSM2, LSM4, LSM7, LTAP1, LUC7L, LUC7L3, LY6E, LY6G6F, LY96, LYAR, LYRM4, LYRM7, LYRM9, LZTFL1,
LZTS2, MACROD1, MAD2L1, MAEA, MAFK, MAGT1, MAK16, MAN1A2, MANBA, MANBAL, MANF, MAP1S, MAP2K3, MAP2K6, MAP3K10, MAP4K1, MAP7, MAPK1IP1L, MAPK8, MAPK8IP3, MAPKAPK3, MARF1, MARS1, MARS2, MAT2A,
MAT2B, MAX, MBD3, MBLAC2, MBNL1, MBNL2, MBTD1, MBTPS2, MC1R, MCCC2, MCEE, MCEMP1, MCM6, MCM8, MCPH1, MCRIP2, MCTS1, MDN1, MECR, MED11, MED14, MED17, MED18, MED20, MEIOB,
MEMO1, MEPCE, METAP1, METAP1D, METAP2, METTL1, METTL13, METTL16, METTL17, METTL23, METTL25B, METTL2A, METTL3, METTL4, METTL5, METTL6, METTL8, MFSD12, MFSD2A, MFSD6, MGA, MGAT2, MGME1, MICAL3, MICOS13,
MID1IP1, MIDEAS, MIF, MIGA2, MIIP, MIMS1, MINPP1, MIOS, MIP, MIPOL1, MIR130B, MIR219A1, MIR301B, MIR330, MIR345, MIR484, MIR499A, MIRLET7I, MIS18BP1, MITD1, MITF, MKNK1, MLLT1, MLLT11, MLLT3,
MLXIP, MMUT, MNT, MOK, MORN2, MORN5, MOSPD3, MPC1, MPDU1, MPHOSPH10, MPP3, MRE11, MRI1, MRM1, MRM2, MRPL1, MRPL12, MRPL16, MRPL18, MRPL19, MRPL2, MRPL20, MRPL21, MRPL22, MRPL23,
MRPL30, MRPL36, MRPL40, MRPL41, MRPL43, MRPL47, MRPL50, MRPL52, MRPL54, MRPS10, MRPS16, MRPS17, MRPS18A, MRPS18B, MRPS27, MRPS30, MRPS31, MRPS34, MRPS35, MRPS9, MRTO4, MSANTD2, MSH5, MSL2, MSL3,
MSTO1, MTARC2, MTERF1, MTFMT, MTFP1, MTG1, MTHFD1, MTHFD1L, MTHFD2, MTMR3, MTMR6, MTOR, MTREX, MTRR, MTTP, MTX3, MYBBP1A, MYDGF, MYL12A, MYO19, MZT1, N4BP2L1, NAA10, NAA16, NAA25,
NACA, NACC1, NADK, NAF1, NAGPA, NAPA, NARS2, NASP, NAT10, NCAPH, NCBP2, NCKAP5L, NCOA4, NDC1, NDFIP1, NDOR1, NDUFA1, NDUFA3, NDUFA5, NDUFA7, NDUFA8, NDUFAF2, NDUFAF4, NDUFAF5, NDUFAF7,
NDUFB11, NDUFB4, NDUFB5, NDUFS1, NDUFV2, NEDD4, NEDD8, NEK11, NEK4, NEK6, NEURL2, NEURL4, NFAM1, NFE2L1, NFE2L2, NFIC, NFIX, NFKBIL1, NFS1, NFX1, NFYA, NHERF1, NHP2, NIFK, NINJ1,
NIP7, NIPAL1, NIT1, NKAPD1, NKIRAS1, NKRF, NKTR, NLE1, NLGN2, NMD3, NME1, NME2, NME3, NME4, NME6, NMNAT3, NMRK1, NMT2, NOB1, NOC4L, NOL11, NOL12, NOL6, NOL8, NOL9,
NOLC1, NONO, NOP10, NOP16, NOP2, NOP53, NOP56, NOP58, NOPCHAP1, NPAT, NPEPL1, NPM1, NPM3, NPRL2, NR0B2, NR1D1, NR2C2AP, NR4A2, NR6A1, NRARP, NRAS, NRROS, NSA2, NSUN2, NT5C,
NTHL1, NTMT1, NTN3, NTPCR, NUBP2, NUCLEOLIN, NUDC, NUDCD1, NUDCD2, NUDCD3, NUDT1, NUDT3, NUDT5, NUDT6, NUDT8, NUDT9, NUFIP1, NUP155, NUP214, NUP35, NUP42, NUP43, NUP50, NUP54, NUP58,
NUP62, NUP85, NUP93, NXF2, NXN, NXT1, NXT2, OAF, OARD1, OBI1, OCM, ODR4, OGFOD3, OGT, OLA1, ORAI1, ORAI2, ORAI3, ORC2, ORC5, OSBPL2, OSBPL8, OSCAR, OSER1, OSGEP,
OSM, OSTF1, OTUB1, OTUD7B, OTULIN, OXLD1, OXNAD1, P4HB, PA2G4, PABIR2, PABPC1, PABPN1, PAICS, PAK6, PALS2, PANK1, PAPOLA, PAQR9, PARK7, PARL, PARP1, PARP11, PARP2, PARP3, PARP6,
PARVG, PATZ1, PAWR, PAX9, PAXBP1, PAXIP1, PBDC1, PBK, PBRM1, PC, PCBD2, PCBP1, PCDHGC5, PCED1A, PCK2, PCSK1N, PCSK4, PCSK9, PCYOX1, PDCD11, PDCD2, PDE4A, PDHA1, PDIA2, PDIA3,
PDIA4, PDK1, PDK3, PDRG1, PDSS1, PDXK, PEAK1, PECR, PELP1, PER1, PER2, PES1, PET117, PEX12, PEX13, PEX14, PEX6, PFAS, PFDN2, PFDN6, PFKFB1, PFKM, PFKP, PFN1, PFN4,
PGD, PGGHG, PGK1, PGP, PGRMC2, PHB1, PHB2, PHETA2, PHF10, PHF7, PHF8, PHGDH, PHIP, PHOSPHO1, PHTF2, PIBF1, PIF1, PIGG, PIGL, PIGW, PIGZ, PIH1D2, PIK3C3, PIK3R1, PILRB,
PIM1, PIM2, PIM3, PINX1, PIP5K1C, PISD, PITPNB, PITRM1, PKD1L3, PKD2L2, PKM, PKNOX1, PLA2G12A, PLA2G6, PLAG1, PLCD3, PLCL2, PLEKHJ1, PMF1, PMM2, PMS2, PNO1, PNPLA7, PNPO, POC1B,
POC5, POGLUT2, POLA2, POLD2, POLDIP2, POLH, POLK, POLR1A, POLR1B, POLR1C, POLR1D, POLR1E, POLR1G, POLR2F, POLR2H, POLR2K, POLR2L, POLR3B, POLR3D, POLR3G, POLR3H, POLRMT, POM121, POMP, POP1,
POP7, POU2F1, PPA1, PPAN, PPARGC1B, PPAT, PPCDC, PPIA, PPIB, PPID, PPIL1, PPIL3, PPM1A, PPP1R10, PPP1R13L, PPP1R14B, PPP1R15B, PPP1R1B, PPP1R3F, PPP1R8, PPP2R1A, PPP2R2A, PPP2R3C, PPP4R1, PPP4R3A,
PPP4R3B, PPP5C, PPRC1, PPT2, PPTC7, PPY, PQBP1, PRADC1, PRAF2, PRAG1, PRDM15, PRDM4, PRDX3, PRDX4, PRDX5, PRDX6, PRELID2, PRELID3A, PRKAB1, PRKAG2, PRKAR2A, PRKCE, PRMT1, PRMT2IP, PRMT3,
PRMT7, PRODH, PRORP, PRPF3, PRPF38B, PRPF40A, PRPS1, PRPSAP1, PRR12, PRR3, PRSS41, PRTN3, PSAT1, PSEN1, PSMA3, PSMA4, PSMA5, PSMB1, PSMB10, PSMB3, PSMB4, PSMB8, PSMC2, PSMC5, PSMD1,
PSMD7, PSMD9, PSME3, PSMG3, PSMG4, PSPH, PTBP1, PTCD2, PTCD3, PTCH1, PTEN, PTER, PTGES3, PTMA, PTOV1, PTPDC1, PTPN2, PTPN7, PTPRS, PTPRVP, PTRH1, PTRH2, PTRHD1, PUM2, PUM3,
PUS1, PUS10, PUS3, PUS7, PUS7L, PUSL1, PVT1, PWP2, PYCR1, PYCR2, PYCR3, PYROXD1, QKI, QPCTL, QSER1, QTGAL, QTRT1, QTRT2, R3HCC1, RAB2A, RAB31, RAB3GAP2, RAB4A, RAB5A, RAB5IF,
RABEP1, RACK1, RAD1, RAD23B, RAD50, RAD51AP1, RAD51B, RADX, RALBP1, RALGAPA1, RAMAC, RAN, RANGAP1, RANGRF, RAP1GDS1, RAP2C, RARA, RARS1, RASSF3, RBCK1, RBKS, RBM10, RBM14, RBM19, RBM25,
RBM26, RBM3, RBM34, RBM4, RBMX, RBP2, RBP7, RCC1, RCC2, RCCD1, RCHY1, RCL1, RCSD1, RDH10, RDH11, REEP6, RETSAT, REXO2, REXO4, RFC1, RFTN1, RFX2, RFX3, RFX7, RHAG,
RHBDD3, RHEB, RHEBL1, RHOBTB2, RIBC1, RIC8A, RIDA, RILPL2, RING1, RINT1, RIOK1, RIOK2, RIOX1, RIOX2, RIPK3, RIPPLY1, RITA1, RLIG1, RLIM, RMND5B, RMP64, RNASEH2B, RNF10, RNF121, RNF138,
RNF145, RNF151, RNF166, RNF17, RNF40, RNMT, RNPS1, ROMO1, RPF1, RPF2, RPL10, RPL10A, RPL11, RPL13, RPL13A, RPL14, RPL15, RPL18, RPL18A, RPL19, RPL21, RPL23, RPL23A, RPL24, RPL26,
RPL27, RPL28, RPL29, RPL3, RPL30, RPL31, RPL32, RPL34, RPL36, RPL36A, RPL36AL, RPL37, RPL37A, RPL38, RPL39, RPL4, RPL41, RPL5, RPL6, RPL7, RPL7L1, RPL8, RPL9, RPLP0, RPLP1,
RPLP2, RPN1, RPP14, RPP38, RPP40, RPPH1, RPRD2, RPS10, RPS11, RPS13, RPS14, RPS15A, RPS18, RPS2, RPS21, RPS23, RPS24, RPS25, RPS26, RPS27A, RPS28, RPS29, RPS3, RPS4X, RPS5,
RPS6, RPS6KA2, RPS6KA4, RPS6KB1, RPS7, RPS8, RPS9, RPSA, RPUSD2, RPUSD4, RRN3, RRP1, RRP12, RRP15, RRP1B, RRP36, RRP9, RRS1, RSAD1, RSL1D1, RSL24D1, RSPH3, RTCB, RTEL1, RTN4,
RUVBL1, RUVBL2, RWDD1, RXRB, RYR1, S100PBP, SAC3D1, SAE1, SAFB, SAFB2, SAMM50, SANBR, SAP30, SAPCD1, SARS1, SAXO1, SAYSD1, SBDS, SBNO1, SCAF4, SCAF8, SCAMP4, SCAP, SCARNA13, SCFD2,
SCO2, SCRN2, SCYL3, SDAD1, SDF4, SDHB, SEC11C, SEC14L5, SEC24C, SECISBP2, SEH1L, SELENBP1, SELENOW, SEMA6B, SENP1, SENP2, SENP3, SENP5, SEPHS2, SEPTIN1, SEPTIN2, SERBP1, SERINC4, SERP1, SERTAD2,
SET, SETDB1, SF3A2, SF3B4, SFT2D1, SFT2D2, SFXN1, SGF29, SGO1, SGSM2, SH2B3, SH3BGRL, SH3BP5L, SH3GL1, SHC1, SHCBP1L, SHFL, SHMT1, SHMT2, SHQ1, SHROOM1, SIK1, SIL1, SIN3A, SINHCAF,
SIRAL1, SIRAL2, SIX2, SLC10A3, SLC12A9, SLC16A1, SLC16A10, SLC16A13, SLC16A3, SLC16A6, SLC17A4, SLC17A9, SLC19A1, SLC1A4, SLC1A5, SLC20A1, SLC20A2, SLC22A23, SLC22A3, SLC25A1, SLC25A16, SLC25A19, SLC25A21, SLC25A22, SLC25A26,
SLC25A29, SLC25A32, SLC25A33, SLC25A37, SLC25A39, SLC25A44, SLC25A45, SLC25A5, SLC25A53, SLC26A6, SLC30A1, SLC30A5, SLC30A6, SLC30A7, SLC33A1, SLC33A2, SLC35A4, SLC35E4, SLC35H1, SLC37A1, SLC38A9, SLC39A10, SLC39A11, SLC39A13, SLC39A14,
SLC39A6, SLC39A7, SLC39A9, SLC3A2, SLC43A2, SLC46A1, SLC49A4, SLC4A1AP, SLC4A2, SLC51A, SLC52A2, SLC52A3, SLC5A6, SLC7A1, SLC7A5, SLC7A6OS, SLC9A8, SLIRP, SLK, SLTM, SMAP2, SMARCA4, SMC1A, SMCR8, SMG5,
SMG6, SMG9, SMIM19, SMNDC1, SMS, SMYD2, SMYD5, SNAI1, SNAPC4, SNAPIN, SND1, SNHG1, SNHG10, SNHG12, SNHG4, SNHG5, SNHG6, SNHG7, SNHG9, SNORA16A, SNORA17A, SNORA17B, SNORA21, SNORA26, SNORA41,
SNORA44, SNORA52, SNORA61, SNORA62, SNORA64, SNORA65, SNORA68, SNORA69, SNORA70, SNORA78, SNORA7A, SNORD104, SNORD110, SNORD12, SNORD15A, SNORD19, SNORD22, SNORD32A, SNORD33, SNORD34, SNORD35A, SNORD35B, SNORD38A, SNORD42A, SNORD42B,
SNORD43, SNORD49A, SNORD49B, SNORD4A, SNORD52, SNORD55, SNORD61, SNORD65, SNORD68, SNORD72, SNORD87, SNORD93, SNORD96A, SNORD99, SNRNP35, SNRPA, SNRPC, SNRPD1, SNRPD2, SNRPD3, SNRPE, SNRPG, SNU13, SNW1, SNX1,
SNX11, SNX18, SNX20, SNX5, SNX9, SOAT2, SOCS5, SOD2, SON, SOS2, SPART, SPATS2, SPCS3, SPEN, SPHK1, SPHK2, SPIN4, SPMAP1, SPOP, SPOUT1, SPPL2B, SPPL3, SPRTN, SPSB3, SRBD1,
SRD5A1, SRFBP1, SRM, SRP68, SRP72, SRPK1, SRPRA, SRR, SRRM1, SRRM2, SRRT, SRSF11, SRSF3, SRSF6, SRSF7, SS18, SSB, SSBP1, SSBP4, SSR4, SSU72, ST13, ST3GAL1, ST6GALNAC4, ST8SIA4,
STAG2, STAM2, STAT3, STAT5B, STC2, STEEP1, STRA13, STT3A, STT3B, TEDC2, TENT2, TIMCC, TLNRD1, TMEM131L, TMEM250, TMEM267, TRIR, TRMO, TSLIG3A, TWNK, UQCC4, UQCC5, UQCC6, UTP25, UTP4,
VMA22, VPS26C, VPS35L, WDCP, YJU2, ZNRD2

Gene list: MYC_MEL cell line_mm9_1
